Pathway Commons Protein-Protein Interactions
Organism: Homo sapiens
Source: Harmonizome
Protein-protein interactions from low-throughput or high-throughput studies aggregated by Pathway Commons from the following databases: Reactome, NCI Pathways, PhosphoSite, HumanCyc, HPRD, PANTHER, DIP, BioGRID, IntAct, BIND, Transfac, MiRTarBase, Drugbank, Recon X, Comparative Toxicogenomics Database, and KEGG

CSNK2B, HNF4A, KDM1A, NRF1, PLK1, PRKCZ (ZNF71; zinc finger protein 71.  (NCBI Entrez Gene Database, 58491))
DTX2, NRF1, UBC (ALKBH4; alkB, alkylation repair homolog 4 (E. coli).  (NCBI Entrez Gene Database, 54784))
APP, STUB1, UBE2D2 (ATCAY; ataxia, cerebellar, Cayman type. This gene encodes a neuron-restricted protein that contains a CRAL-TRIO motif common to proteins that bind small lipophilic molecules. Mutations in this gene are associated with cerebellar ataxia, Cayman type. [provided by RefSeq, Jul 2008] (NCBI Entrez Gene Database, 85300))
NRF1 (GPR19; G protein-coupled receptor 19.  (NCBI Entrez Gene Database, 2842))
APP, WNK1, YWHAE, YWHAZ (ZNF839; zinc finger protein 839.  (NCBI Entrez Gene Database, 55778))
ATXN1L, EZR (TMEM8B; transmembrane protein 8B.  (NCBI Entrez Gene Database, 51754))
UBC (RCE1; Ras converting CAAX endopeptidase 1. This gene encodes an integral membrane protein which is classified as a member of the metalloproteinase family. This enzyme is thought to function in the maintenance and processing of CAAX-type prenylated proteins. [provided by RefSeq, Jul 2008] (NCBI Entrez Gene Database, 9986))
UBC (TMEM199; transmembrane protein 199.  (NCBI Entrez Gene Database, 147007))
P4HB, UBC (GPX8; glutathione peroxidase 8 (putative).  (NCBI Entrez Gene Database, 493869))
MYH6 (MYL7; myosin, light chain 7, regulatory.  (NCBI Entrez Gene Database, 58498))
NEDD8, UBC (MBLAC2; metallo-beta-lactamase domain containing 2.  (NCBI Entrez Gene Database, 153364))
APP (MYL10; myosin, light chain 10, regulatory.  (NCBI Entrez Gene Database, 93408))
CCR6, TLR4 (DEFB4A; defensin, beta 4A. Defensins form a family of microbicidal and cytotoxic peptides made by neutrophils. Members of the defensin family are highly similar in protein sequence. This gene encodes defensin, beta 4, an antibiotic peptide which is locally regulated by inflammation. [provided by RefSeq, Jul 2008] (NCBI Entrez Gene Database, 1673))
BAG3, NR2C2, NRF1 (NR2C2AP; nuclear receptor 2C2-associated protein.  (NCBI Entrez Gene Database, 126382))
HBA2, MYZAP, RAD21, TMEM165, ZC3H12A (AHSP; alpha hemoglobin stabilizing protein.  (NCBI Entrez Gene Database, 51327))
UBC (SLAIN1; SLAIN motif family, member 1.  (NCBI Entrez Gene Database, 122060))
TSG101 (ASZ1; ankyrin repeat, SAM and basic leucine zipper domain containing 1.  (NCBI Entrez Gene Database, 136991))
FASN, PUM1, RNH1, UBC, USP7 (PRR12; proline rich 12.  (NCBI Entrez Gene Database, 57479))
UBC (TMEM18; transmembrane protein 18.  (NCBI Entrez Gene Database, 129787))
SRPK2 (NPM2; nucleophosmin/nucleoplasmin 2.  (NCBI Entrez Gene Database, 10361))
POT1, PSMA5, PSMB4, PSMB7, UBC (SYAP1; synapse associated protein 1.  (NCBI Entrez Gene Database, 94056))
SS18L1 (ANKRD22; ankyrin repeat domain 22.  (NCBI Entrez Gene Database, 118932))
ZSCAN1 (ANKRD55; ankyrin repeat domain 55.  (NCBI Entrez Gene Database, 79722))
NRF1, UBC (PLEKHA3; pleckstrin homology domain containing, family A (phosphoinositide binding specific) member 3.  (NCBI Entrez Gene Database, 65977))
CACNA1A, ELAVL1 (MANBAL; mannosidase, beta A, lysosomal-like.  (NCBI Entrez Gene Database, 63905))
CREB3, EXOSC6, HNF4A (DNAJC30; DnaJ (Hsp40) homolog, subfamily C, member 30. This intronless gene encodes a member of the DNAJ molecular chaperone homology domain-containing protein family. This gene is deleted in Williams syndrome, a multisystem developmental disorder caused by the deletion of contiguous genes at 7q11.23. [provided by RefSeq, Jul 2008] (NCBI Entrez Gene Database, 84277))
PAXIP1, UPF2 (COMTD1; catechol-O-methyltransferase domain containing 1.  (NCBI Entrez Gene Database, 118881))
HECW2, UBC (AVL9; AVL9 homolog (S. cerevisiase).  (NCBI Entrez Gene Database, 23080))
ATR, HNF4A, VHL (CCDC82; coiled-coil domain containing 82.  (NCBI Entrez Gene Database, 79780))
ANKRD28, APP, MLF2, ZDHHC17 (ANKRD50; ankyrin repeat domain 50.  (NCBI Entrez Gene Database, 57182))
